GO term: nonfunctional rRNA decay
Species: Schizosaccharomyces pombe
Database: Gene Ontology annotations
Description: An rRNA catabolic process that results in the targeted detection and degradation of aberrant rRNAs contained within translationally defective ribosomes, thereby acting as a quality-control system.
Identifier: GO:0070651
Parent terms: is a rRNA catabolic process
Aspect: biological process
Evidence codes: ISO sequence orthology

Genes annotated directly: involved in, ISO (14):
- csl4 (exosome subunit Csl4)
- mtr3 (exosome complex component mtr3)
- cti1 (Cut3-interacting exosome subunit Cti1)
- rrp45 (exosome subunit Rrp45)
- mms1 (E3 ubiquitin ligase complex subunit Mms1)
- crt10 (WD repeat protein Crt10, involved in ribosomal RNA decay)
- rrp4 (exosome subunit Rrp4)
- rrp40 (exosome subunit Rrp40)
- dis3 (3'-5' exoribonuclease subunit Dis3)
- rrp43 (exosome subunit Rrp43)
- rrp6 (exosome 3'-5' exoribonuclease subunit Rrp6)
- rrp42 (exosome subunit Rrp42)
- rrp41 (exosome 3'-5' phosphorolytic exoribonuclease Rrp41)
- rrp46 (exosome subunit Rrp46)
